# TESEVATINIB

Organism: Homo sapiens
Source: Harmonizome dataset DGIdb Drug Targets 2026
Set type: drug
Association: protein-drug associations by data aggregation and curation
Measurement: association by data aggregation

Genes (7):
- EPHB4 (EPH receptor B4)
- PTK2B (protein tyrosine kinase 2 beta)
- FLT4 (fms related receptor tyrosine kinase 4)
- ERBB2 (erb-b2 receptor tyrosine kinase 2)
- KDR (kinase insert domain receptor)
- FLT1 (fms related receptor tyrosine kinase 1)
- EGFR (epidermal growth factor receptor)

Link: https://dgidb.org/results?searchType=drug&searchTerms=TESEVATINIB
